Organism: Homo sapiens
Source: miEAA, GO Annotations indirect mature

microRNAs (306):
hsa-miR-6810-3p hsa-miR-4433a-3p hsa-miR-6508-5p hsa-miR-1207-5p hsa-miR-1260b hsa-miR-5582-3p hsa-miR-7153-5p hsa-miR-3120-3p hsa-miR-4292 hsa-miR-217-5p hsa-miR-4424 hsa-miR-30a-3p hsa-miR-16-1-3p hsa-miR-328-3p hsa-miR-548az-3p hsa-miR-373-5p hsa-miR-7848-3p hsa-miR-374c-5p hsa-miR-7843-3p hsa-miR-3175 hsa-miR-548v hsa-miR-570-3p hsa-miR-4428 hsa-miR-7853-5p hsa-miR-4635
hsa-miR-6792-5p hsa-miR-182-5p hsa-miR-3616-5p hsa-miR-519d-3p hsa-miR-5003-3p hsa-miR-4477b hsa-miR-203a-3p hsa-miR-3942-3p hsa-miR-30e-3p hsa-miR-544a hsa-miR-548e-3p hsa-miR-6826-3p hsa-miR-4745-5p hsa-miR-3613-3p hsa-miR-192-5p hsa-miR-4653-3p hsa-miR-1271-5p hsa-miR-302c-3p hsa-miR-6791-5p hsa-miR-9-5p hsa-miR-6783-5p hsa-miR-331-3p hsa-miR-127-3p hsa-miR-375-3p hsa-miR-6885-3p
hsa-miR-1205 hsa-miR-581 hsa-miR-665 hsa-miR-1305 hsa-miR-10a-5p hsa-miR-24-3p hsa-miR-767-3p hsa-miR-301a-3p hsa-miR-302f hsa-miR-4789-5p hsa-miR-96-5p hsa-miR-520e-3p hsa-miR-573 hsa-miR-744-5p hsa-miR-1250-3p hsa-miR-17-3p hsa-miR-148a-3p hsa-miR-1233-5p hsa-miR-93-5p hsa-miR-101-3p hsa-miR-423-3p hsa-miR-3180-5p hsa-let-7a-5p hsa-miR-302e hsa-miR-2054
hsa-miR-34a-5p hsa-miR-146b-5p hsa-miR-4670-3p hsa-miR-4768-3p hsa-miR-1301-5p hsa-miR-4284 hsa-miR-2681-5p hsa-miR-3192-3p hsa-miR-548ah-5p hsa-miR-519c-3p hsa-miR-219b-3p hsa-miR-20b-5p hsa-miR-513c-3p hsa-miR-5195-3p hsa-miR-4460 hsa-miR-106b-5p hsa-miR-3920 hsa-miR-92b-5p hsa-miR-1827 hsa-miR-6884-5p hsa-miR-105-5p hsa-miR-2467-3p hsa-miR-5683 hsa-miR-124-3p hsa-miR-129-5p
hsa-miR-20a-5p hsa-miR-203b-5p hsa-miR-548n hsa-miR-6511a-5p hsa-miR-98-5p hsa-miR-363-3p hsa-miR-4699-3p hsa-miR-8064 hsa-miR-127-5p hsa-miR-6828-3p hsa-miR-340-5p hsa-miR-221-3p hsa-miR-302b-3p hsa-miR-6873-3p hsa-miR-367-3p hsa-miR-148b-5p hsa-miR-6512-5p hsa-miR-569 hsa-miR-377-5p hsa-miR-335-5p hsa-miR-655-3p hsa-miR-4786-3p hsa-miR-3678-3p hsa-miR-1185-1-3p hsa-miR-148a-5p
hsa-miR-200b-3p hsa-miR-939-5p hsa-miR-5583-3p hsa-miR-498-5p hsa-miR-3173-3p hsa-miR-301a-5p hsa-miR-4295 hsa-miR-3664-3p hsa-miR-3121-5p hsa-miR-144-3p hsa-miR-3617-5p hsa-miR-32-5p hsa-miR-183-5p hsa-miR-4763-3p hsa-miR-208a-3p hsa-miR-3612 hsa-miR-6852-5p hsa-miR-302d-3p hsa-miR-6844 hsa-miR-4257 hsa-miR-4329 hsa-miR-4762-3p hsa-miR-181b-5p hsa-miR-5692a hsa-miR-548f-3p
hsa-miR-27a-3p hsa-miR-6728-3p hsa-miR-187-5p hsa-miR-4502 hsa-miR-3609 hsa-miR-92b-3p hsa-miR-3688-5p hsa-miR-1227-3p hsa-miR-215-5p hsa-miR-550b-2-5p hsa-miR-599 hsa-miR-22-3p hsa-miR-708-3p hsa-miR-206 hsa-miR-222-3p hsa-miR-6068 hsa-let-7a-3p hsa-miR-1185-2-3p hsa-miR-381-3p hsa-miR-4671-3p hsa-let-7f-2-3p hsa-miR-1247-3p hsa-miR-3668 hsa-miR-301b-3p hsa-miR-200c-3p
hsa-miR-4418 hsa-miR-633 hsa-miR-548t-5p hsa-miR-6878-5p hsa-miR-520b-3p hsa-miR-6513-3p hsa-miR-593-5p hsa-miR-19b-3p hsa-miR-8085 hsa-miR-6807-3p hsa-miR-373-3p hsa-miR-494-3p hsa-miR-616-5p hsa-miR-25-3p hsa-miR-6763-5p hsa-miR-181a-5p hsa-miR-548az-5p hsa-miR-5589-5p hsa-miR-6778-5p hsa-miR-4639-3p hsa-miR-4524a-3p hsa-miR-643 hsa-miR-214-3p hsa-miR-92a-3p hsa-miR-558
hsa-let-7f-1-3p hsa-miR-1264 hsa-miR-6825-5p hsa-miR-1184 hsa-miR-4524b-3p hsa-miR-6086 hsa-miR-6731-5p hsa-miR-6891-5p hsa-miR-3606-3p hsa-miR-21-5p hsa-miR-5587-5p hsa-miR-19a-3p hsa-miR-8089 hsa-miR-2053 hsa-miR-3919 hsa-miR-499a-5p hsa-miR-4796-3p hsa-miR-6788-5p hsa-miR-27a-5p hsa-miR-10b-5p hsa-miR-1284 hsa-miR-1343-5p hsa-miR-1910-3p hsa-miR-3161 hsa-miR-26b-5p
hsa-miR-4478 hsa-miR-130b-3p hsa-miR-582-3p hsa-miR-8067 hsa-miR-125b-2-3p hsa-miR-520d-3p hsa-miR-548ar-3p hsa-miR-4282 hsa-miR-302a-3p hsa-miR-371b-5p hsa-miR-145-5p hsa-miR-130a-3p hsa-miR-3929 hsa-miR-509-5p hsa-miR-6824-5p hsa-miR-520a-3p hsa-miR-548a-3p hsa-miR-6502-5p hsa-miR-5580-3p hsa-miR-6801-3p hsa-miR-4668-5p hsa-miR-454-3p hsa-miR-488-3p hsa-miR-3160-3p hsa-miR-29a-5p
hsa-miR-1266-5p hsa-miR-4518 hsa-miR-4517 hsa-miR-5680 hsa-miR-519b-3p hsa-miR-513a-3p hsa-miR-4481 hsa-miR-4436b-5p hsa-miR-6718-5p hsa-miR-30c-2-3p hsa-miR-510-3p hsa-miR-656-5p hsa-miR-509-3-5p hsa-miR-6817-3p hsa-miR-195-5p hsa-miR-140-5p hsa-miR-484 hsa-miR-4275 hsa-miR-3666 hsa-miR-4448 hsa-miR-92a-2-5p hsa-miR-4667-5p hsa-miR-339-5p hsa-miR-4760-3p hsa-miR-8060
hsa-miR-3158-5p hsa-miR-8057 hsa-miR-17-5p hsa-miR-30d-3p hsa-miR-300 hsa-miR-4698 hsa-miR-98-3p hsa-miR-146a-5p hsa-miR-4487 hsa-miR-650 hsa-miR-208b-3p hsa-miR-7110-3p hsa-miR-504-5p hsa-miR-19a-5p hsa-miR-3150a-3p hsa-miR-641 hsa-miR-429 hsa-miR-526b-3p hsa-miR-485-5p hsa-miR-30c-1-3p hsa-let-7b-3p hsa-miR-106a-5p hsa-miR-6874-3p hsa-miR-4666a-3p hsa-miR-1178-3p
hsa-miR-372-3p hsa-miR-4700-5p hsa-miR-519a-3p hsa-miR-8063 hsa-miR-4695-5p hsa-miR-520c-3p

microRNA set: positive regulation of fibroblast apoptotic process (GO:2000271)
